Disease: mitochondrial DNA depletion syndrome 14
Species: Drosophila melanogaster
Database: Alliance of Genome Resources disease annotations
Description: A mitochondrial DNA depletion syndrome that is characterized by severe lethal infantile mitochondrial encephalomyopathy and hypertrophic cardiomyopathy, with hypotonia and peripheral hypertonia with opisthotonic posturing, as well as feeding difficulties and profound neurodevelopmental delay, and has material basis in homozygous mutation in the OPA1 mitochondrial dynamin like GTPase gene on chromosome 3q29.
Identifier: DOID:0080336
Synonyms: mitochondrial DNA depletion syndrome 14 (cardioencephalomyopathic type); mitochondrial DNA depletion syndrome 14 (encephalocardiomyopathic type); MTDPS14
Parent terms: is a mitochondrial DNA depletion syndrome; is a mitochondrial myopathy; is a mitochondrial encephalomyopathy
Evidence codes: IEA electronic annotation

Associated genes (1):
- Opa1 (Optic atrophy 1): implicated via orthology, IEA based on OPA1 (Hsa); IEA based on MGM1 (Sce)
